microRNA set: FAM3A
Species: Homo sapiens
Database: miEAA, miRTarBase mature

microRNAs (4):
hsa-miR-18a-3p, hsa-miR-26b-5p, hsa-miR-423-5p, hsa-miR-92a-3p
